Organism: Danio rerio
Source: FishEnrichr library Phenotype GeneRIF
Set type: genes linked to the term through PubMed papers that mention both

Genes (9):
192346, aqp4, cd36, fgf20a, fgf24, fgfr1a, kcnn1b, sall4, trpv4

Set: taste bud formation
